Organism: Homo sapiens
Source: DSigDB
Evidence: kinase inhibitor profiling, Roche panel

Targets (6):
- MINK1 (misshapen like kinase 1): Ki 12.5893 nM
- CDK8 (cyclin dependent kinase 8): Ki 1.58489 nM
- CDC7 (cell division cycle 7): Ki 1.0 nM
- CLK4 (CDC like kinase 4): Ki 3.98107 nM
- MELK (maternal embryonic leucine zipper kinase): Ki 1.0 nM
- DYRK1A (dual specificity tyrosine phosphorylation regulated kinase 1A): Ki 10.0 nM

Compound: Kinome_132
